Organism: Homo sapiens
Source: Harmonizome dataset Achilles Cell Line Gene Essentiality Profiles
Set type: cell line
Association: gene-cell line associations by sensitivity of cell line to gene knockdown
Measurement: relative cell proliferation

Increased fitness (238):
PHKA1, CDH7, ITGAM, HCRTR2, GJB1, PTBP1, GRHL2, FBP2, MED30, POLR2G, IDH1, NES, FAHD1, SNRPF, PCSK9, NME5, BCL2L11, LEP, PRDX3, SNX29, MEX3C, NUMA1, RAB43, CUL5, AP2M1,
OTUD7B, NF1, CEBPZ, DDB2, LMO7, ARHGDIG, PLCB4, TCN2, UBA3, ATP5F1C, TFAP2A, RIMS3, PHLPP2, ZNF546, KCNH3, PDSS1, PCDHGA10, CST11, ERCC6L, ST7, COTL1, ATF4, GAP43, USPL1, NDUFAF1,
SGO1, AP2S1, SLC25A23, CLNK, KIR3DL2, TRAF4, AFG3L1P, URI1, GVINP1, PLIN3, TNFRSF8, DMBX1, KIR3DS1, LMNB1, PPRC1, CUTC, TAS2R45, HUNK, TRIM24, PSMA4, NAA25, CHEK2, SYCP2L, IFI30, SLC16A1,
MON1B, DNAI7, RGS16, MED26, RMC1, TATDN2, USP21, IL7R, ATP8B1, SRSF8, AGAP5, DDX6, HNRNPA1L2, ZNF584, GTF2F1, ARID3A, FKBP9, PRKAR1A, LRP11, CCL21, ZFHX3, CHD8, FBXL19, ATP6V1C2, TAS2R20,
CIAO1, TSHZ2, TRIM50, SFXN1, FANCD2, KCNA1, NIT1, SNAPC2, SLC2A1, PDIK1L, CCL5, NEB, UGT2B4, HPCA, EFCAB3, CNNM4, NPRL2, SACS, GSR, HMGN1, PDE6A, GUCY2F, MICU1, TM9SF2, S100A4,
RBP5, SIAH3, PAICS, PAQR4, TMEM126B, ONECUT2, MTHFD1, FAT4, UBR2, PHAX, POLDIP3, MDC1, ABCB5, SLC34A3, LTBR, TSHZ1, PTGS2, TCEAL1, KIR2DL2, ZNF621, ZC3HC1, CBFA2T3, ATR, PDS5B, CAMK4,
EIF3J, KIR2DS2, PIP5K1C, EPB41L1, KIR2DS5, HCN3, PAQR6, TSN, NQO2, RPAP1, PABPN1, HLX, HTR1E, HNRNPAB, UBE2D1, CDC25B, ZNF513, MDM2, UBA1, ZNF8, ZNF282, NAT10, USO1, SDR9C7, COX7C,
MYLK3, CELA1, MAP3K14, ABHD10, APEX1, HCCS, SRSF4, USP20, PZP, EFHD1, MUSK, FBN2, RCN2, RSAD1, ADAM17, IL7, CASP5, BPTF, ZNF624, RBM19, GNE, SERPING1, PAN2, GPR155, ALDH8A1,
ZCCHC13, CRMP1, TMOD4, HOMEZ, EYS, PLK4, ELOB, TONSL, AKR1E2, NOD2, RAB14, EIF2AK1, MATR3, SRY, P2RX4, CUL1, RAB11A, LYN, ZNF143, APOA2, API5, USP2, CLNS1A, CTTN, SPRY4,
PDHB, GJA4, UGT1A3, SLC10A6, TEAD1, CACNA1I, ZNF665, ZNF485, NUDT13, UQCRQ, BCL2L2-PABPN1, SENP3, CLEC7A

Decreased fitness (190):
DFFA SCO2 SLC19A2 FCGBP HIPK4 FBXO21 GPR183 S1PR5 SRI SAR1B PKMYT1 TGFBR2 S100A3 C6orf118 CABP1 OR13A1 FGF3 HNF1A RIN2 SLC22A9 ENC1 SLC19A3 HCFC2 PPP1R7 SDR16C5
EIF2B4 PRG2 ABHD14A PLOD1 NRIP3 HSD17B1 BBOX1 ABCA5 RASGRP2 MAD1L1 TNFRSF14 VILL WNT5A FUS USP17L1 LAD1 PIK3CB MATN3 CD84 HSPA8 KCNJ15 VAMP7 MYCBP2 DPP9 POM121
PLPPR3 MAT2B OPN1LW WT1 GRAP MBNL1 GDF11 SPINK4 GTF3C4 ZFP64 HIBADH GPR107 CLASP1 GLS EVPL ARHGAP35 LIMD1 PAQR5 TP73 GNA14 METAP1 SBK1 TSKU GALE RNF148
BCL2L13 UVRAG SLC25A22 OR2T4 USP17L3 MYBL1 CD58 ARSB ADI1 TIGD6 BMAL1 UBE2E3 RACGAP1 P3H1 MET HSD17B11 CALU PLA2G3 FGF13 RDH8 KCNJ4 AGPAT3 HNRNPL SLC29A3 MGMT
MBOAT7 THAP12 CD36 INHBB OR3A2 CBLL2 SLAMF1 SNX1 NIN GNA11 PIN1P1 DOCK2 RGN SLC26A6 PLSCR3 ST3GAL5 SLC17A7 CPM PTGR3 BBS1 PRSS36 FOXP2 PRPF3 PPP1R15B EDF1
OR1S2 LPA RHO TRA2A SLC26A1 TUBG1 GPR146 ZNF568 IFI16 SOX4 SHOX2 ZNF623 EBF1 SEC23B INPP5K DDX27 GPR174 UBL4B EIF2B2 DRG2 PIK3R2 GRIN1 PHPT1 QTRT2 ST3GAL3
ST13P4 POMC ZNF747 HTR7 NAA20 SF3B4 SLC39A12 FXYD2 HIC1 CDO1 TEX30 H3C1 SYT4 ZNF432 TGFB1 WWOX HPS6 PLAU PCDHB14 CD200R1 LYPLAL1 IFNA17 TSPO PHACTR3 CPSF3
LARGE1 PRMT6 MDK BDH2 ZNF433 B3GNT4 SLA2 GRSF1 STX5 SEPTIN3 MYL4 OGFOD1 RNASE8 TGM5 DCTN1

Gene set: LOVO
A immortal human colon-derived cell line cell that has the characteristics: CEA-producing colon adenocarcinoma. Back up culture of ECA2739. Cell growth is slow. (Cell Line Ontology, CLO_0050632)
